GO term: phosphoadenylyl-sulfate reductase (thioredoxin) activity
Species: Schizosaccharomyces pombe
Database: Gene Ontology annotations
Description: Catalysis of the reaction: adenosine 3',5'-diphosphate + H+ + sulfite + thioredoxin disulfide = 3'-phospho-5'-adenylyl sulfate + thioredoxin. Thioredoxin disulfide is the oxidized form of thioredoxin; 3'-phosphoadenosine 5'-phosphosulfate is also known as PAPS.
Identifier: GO:0004604
Synonyms: phosphoadenylyl-sulphate reductase (thioredoxin) activity
Parent terms: is a oxidoreductase activity, acting on a sulfur group of donors, disulfide as acceptor
Aspect: molecular function
Evidence codes: IBA biological aspect of ancestor; IEA electronic annotation

Genes annotated directly (1):
- met16 (phosphoadenylyl-sulfate reductase (thioredoxin)): enables, IEA; IBA
